Organism: Rattus norvegicus
Source: Gene Ontology annotations
Aspect: biological process
Evidence codes: IMP mutant phenotype; ISO sequence orthology

Genes annotated directly (3):
- Steap2 (STEAP2 metalloreductase): acts upstream of or within, ISO
- Slc31a1 (solute carrier family 31 member 1): involved in, IMP PMID:22442359
- Slc11a2 (solute carrier family 11 member 2): involved in, IMP PMID:22442359

GO term: copper ion import across plasma membrane
The directed movement of copper ions from outside of a cell, across the plasma membrane and into the cytosol.
Identifier: GO:0098705
Synonyms: copper cation import into cell; copper ion import into cell
Parent terms: is a plasma membrane copper ion transport; is a inorganic cation import across plasma membrane
